Organism: Homo sapiens
Source: Gene Ontology annotations
Aspect: molecular function
Further genes annotated only to more specific terms: 2341
Evidence codes: IEA electronic annotation

Genes annotated directly (3):
- DESI1 (desumoylating isopeptidase 1): enables, IEA
- TRIM28 (tripartite motif containing 28): enables, IEA
- JMJD4 (jumonji domain containing 4): enables, IEA

GO term: catalytic activity, acting on a protein
Catalytic activity that acts to modify a protein.
Identifier: GO:0140096
Parent terms: is a catalytic activity
Child terms with annotated genes: peptidyltransferase activity (2); peptidyl-prolyl cis-trans isomerase activity (40); protein disulfide isomerase activity (19); protein-glutamine gamma-glutamyltransferase activity (9); ADP-ribosylarginine-[protein] hydrolase activity (2); arginyl-tRNA--protein transferase activity (1); biotin--[biotin carboxyl-carrier protein] ligase activity (1); dihydrolipoyllysine-residue succinyltransferase activity (1); dolichyl-phosphate-mannose-protein mannosyltransferase activity (7); holocytochrome-c synthase activity (1); peptidylamidoglycolate lyase activity (1); polypeptide N-acetylgalactosaminyltransferase activity (19); protein kinase activity (565); protein-lysine 6-oxidase activity (5); phosphoprotein phosphatase activity (173); dihydrolipoyllysine-residue acetyltransferase activity (2); tubulin-tyrosine ligase activity (1); peptide-methionine (S)-S-oxide reductase activity (1); peptidase activity (612); protein methyltransferase activity (99); protein prenyltransferase activity (7); palmitoyl-(protein) hydrolase activity (14); procollagen-lysine 5-dioxygenase activity (3); protein-tyrosine sulfotransferase activity (2); microtubule severing ATPase activity (9); ubiquitin-like modifier activating enzyme activity (10); protein-disulfide reductase activity (36); glutaminyl-peptide cyclotransferase activity (2); peptidyl-lysine N6-myristoyltransferase activity (2); deoxyhypusine monooxygenase activity (1); protein-cysteine S-acyltransferase activity (29); protein-phosphatidylethanolamide deconjugating activity (4); ubiquitin-like protein transferase activity (499); protein xylosyltransferase activity (2); peptidyl-proline dioxygenase activity (12); protein lysine deacetylase activity (22); peptide-methionine (R)-S-oxide reductase activity (3); lipoyl(octanoyl) transferase activity (1); procollagen glucosyltransferase activity (1); peptidyl-cysteine S-nitrosylase activity (3); protein-malonyllysine demalonylase activity (1); peptidyl-histidine dioxygenase activity (3); [protein]-asparagine 3-dioxygenase activity (1); protein deglycase activity (1); protein adenylylhydrolase activity (1); peptide-O-fucosyltransferase activity (4); protein-glucosylgalactosylhydroxylysine glucosidase activity (1); procollagen galactosyltransferase activity (3); protein-glutamine glutaminase activity (1); protein methylesterase activity (1); microtubule plus end polymerase activity (1); peptidyl-aspartic acid 3-dioxygenase activity (2); protein-glycine ligase activity (3); protein-glutamic acid ligase activity (10); protein-N-terminal glutamine amidohydrolase activity (1); peptidyl-lysine 5-dioxygenase activity (1); protein O-acetylglucosaminyltransferase activity (3); protein-ribulosamine 3-kinase activity (2); protein-fructosamine 3-kinase activity (1); [protein]-3-O-(N-acetyl-D-glucosaminyl)-L-serine/L-threonine O-N-acetyl-alpha-D-glucosaminase activity (1)
